# granular corneal dystrophy 2

Organism: Rattus norvegicus
Source: Rat Genome Database disease ontology annotations
Evidence codes: ISO sequence orthology

An corneal granular dystrophy that is characterized by recurrent erosions and stellate or thorn-like opacification located in the cornea, hyaline and amyloid deposits in the stroma, and progressive vision loss later in life, and has material basis in autosomal dominant inheritance of mutation of transforming growth factor beta-induced gene on chromosome 5q31.1, which encodes keratoepithelin. Abnormalities lead to increased hyaline and amyloid protein deposition and disruption of the corneal surface.

Genes annotated directly (1):
- Tgfbi (transforming growth factor, beta induced): ISO from CTD; ISO from OMIM; ISO from ClinVar PMID:11923233

Identifier: DOID:0060444
Synonyms: ACD; Avellino corneal dystrophy; CDA; CGD2; combined granular-lattice corneal dystrophies; combined granular-lattice corneal dystrophy
Parent terms: is a granular corneal dystrophy
